Organism: Homo sapiens
Source: Harmonizome dataset CCLE Cell Line Gene Mutation Profiles
Set type: cell line
Association: gene-cell line associations by mutation of gene in cell line
Measurement: gene mutation by hybrid capture sequencing

Genes (101):
- TRIM33 (tripartite motif containing 33)
- GRIA3 (glutamate ionotropic receptor AMPA type subunit 3)
- STAT5B (signal transducer and activator of transcription 5B)
- CEP43 (centrosomal protein 43)
- ROR1 (ROR family WNT receptor 1)
- BRD3 (bromodomain containing 3)
- TP63 (tumor protein p63)
- ITPR2 (inositol 1,4,5-trisphosphate receptor type 2)
- TEC (tec protein tyrosine kinase)
- DACH1 (dachshund family transcription factor 1)
- LRP1 (LDL receptor related protein 1)
- CHRNB4 (cholinergic receptor nicotinic beta 4 subunit)
- TNN (tenascin N)
- F12 (coagulation factor XII)
- MAML3 (mastermind like transcriptional coactivator 3)
- STK31 (serine/threonine kinase 31)
- MAGEB16 (MAGE family member B16)
- NPR1 (natriuretic peptide receptor 1)
- PAX5 (paired box 5)
- MYO18B (myosin XVIIIB)
- PEAK1 (pseudopodium enriched atypical kinase 1)
- HIF1A (hypoxia inducible factor 1 subunit alpha)
- FMN2 (formin 2)
- PAX3 (paired box 3)
- PAK5 (p21 (RAC1) activated kinase 5)
- PIK3C2G (phosphatidylinositol-4-phosphate 3-kinase catalytic subunit type 2 gamma)
- STK32A (serine/threonine kinase 32A)
- DCLK3 (doublecortin like kinase 3)
- EPHA1 (EPH receptor A1)
- ERC1 (ELKS/RAB6-interacting/CAST family member 1)
- ADAM28 (ADAM metallopeptidase domain 28)
- CYP27B1 (cytochrome P450 family 27 subfamily B member 1)
- KLK7 (kallikrein related peptidase 7)
- ACOXL (acyl-CoA oxidase like)
- AKAP9 (A-kinase anchoring protein 9)
- KIAA1549 (KIAA1549)
- ZAP70 (zeta chain of T cell receptor associated protein kinase 70)
- ATR (ATR checkpoint kinase)
- HNF1A (HNF1 homeobox A)
- TMEM123 (transmembrane protein 123)
- FH (fumarate hydratase)
- AKAP12 (A-kinase anchoring protein 12)
- CBL (Cbl proto-oncogene)
- RECQL4 (RecQ like helicase 4)
- SEPTIN9 (septin 9)
- FUS (FUS DNA/RNA binding protein)
- EPHA6 (EPH receptor A6)
- CLTCL1 (clathrin heavy chain like 1)
- FLT4 (fms related receptor tyrosine kinase 4)
- PIP4K2A (phosphatidylinositol-5-phosphate 4-kinase type 2 alpha)
- CCNB1 (cyclin B1)
- MAF (MAF bZIP transcription factor)
- POU5F1B (POU class 5 homeobox 1B)
- PRKDC (protein kinase, DNA-activated, catalytic subunit)
- CRYBG1 (crystallin beta-gamma domain containing 1)
- SMARCA4 (SWI/SNF related BAF chromatin remodeling complex subunit ATPase 4)
- PRKCH (protein kinase C eta)
- NCAM1 (neural cell adhesion molecule 1)
- NEK3 (NIMA related kinase 3)
- KRAS (KRas proto-oncogene, GTPase)
- CARD11 (caspase recruitment domain family member 11)
- RASGRF1 (Ras protein specific guanine nucleotide releasing factor 1)
- MSH3 (mutS homolog 3)
- TTBK1 (tau tubulin kinase 1)
- FGFR3 (fibroblast growth factor receptor 3)
- MAP3K14 (mitogen-activated protein kinase kinase kinase 14)
- NIN (ninein)
- BCR (BCR activator of RhoGEF and GTPase)
- HIPK3 (homeodomain interacting protein kinase 3)
- SUFU (SUFU negative regulator of hedgehog signaling)
- EPHB6 (EPH receptor B6)
- LRP2 (LDL receptor related protein 2)
- PLK1 (polo like kinase 1)
- VEGFC (vascular endothelial growth factor C)
- USP6 (ubiquitin specific peptidase 6)
- SLC6A8 (solute carrier family 6 member 8)
- CSF1R (colony stimulating factor 1 receptor)
- TNRC6B (trinucleotide repeat containing adaptor 6B)
- HIP1 (huntingtin interacting protein 1)
- BCL3 (BCL3 transcription coactivator)
- GUCY2C (guanylate cyclase 2C)
- RPS6KB1 (ribosomal protein S6 kinase B1)
- ADAM17 (ADAM metallopeptidase domain 17)
- BTG1 (BTG anti-proliferation factor 1)
- FLT3 (fms related receptor tyrosine kinase 3)
- TTN (titin)
- PGR (progesterone receptor)
- TGFB2 (transforming growth factor beta 2)
- CCNT1 (cyclin T1)
- MAML2 (mastermind like transcriptional coactivator 2)
- NR1H2 (nuclear receptor subfamily 1 group H member 2)
- ADAMTS19 (ADAM metallopeptidase with thrombospondin type 1 motif 19)
- FLI1 (Fli-1 proto-oncogene, ETS transcription factor)
- CREB3L2 (cAMP responsive element binding protein 3 like 2)
- NFATC1 (nuclear factor of activated T cells 1)
- ILK (integrin linked kinase)
- MAPKBP1 (mitogen-activated protein kinase binding protein 1)
- FBN2 (fibrillin 2)
- EIF4E (eukaryotic translation initiation factor 4E)
- MLLT3 (MLLT3 super elongation complex subunit)
- MCM3AP-AS1 (MCM3AP antisense RNA 1)

Set: A549
Human lung carcinoma established from an explanted lung tumor which was removed from a 58-year-old Caucasian man in 1972; cells were described to induce tumors in athymic mice and to synthesize lecithin. (BRENDA Tissue and Enzyme Source Ontology, BTO_0000018)
